GO term: regulation of morphogenesis of an epithelium
Species: Homo sapiens
Database: Gene Ontology annotations
Description: Any process that modulates the frequency, rate or extent of morphogenesis of an epithelium.
Identifier: GO:1905330
Synonyms: regulation of epithelium morphogenesis
Parent terms: is a regulation of anatomical structure morphogenesis
Regulates: regulates morphogenesis of an epithelium
Child terms with annotated genes: regulation of prostatic bud formation (1); regulation of branching involved in salivary gland morphogenesis (3); regulation of branching involved in lung morphogenesis (2); regulation of branching involved in ureteric bud morphogenesis (19); regulation of heart looping (2); regulation of endothelial tube morphogenesis (7); regulation of convergent extension involved in gastrulation (2); regulation of otic vesicle morphogenesis (1); regulation of epithelial tube formation (9); negative regulation of morphogenesis of an epithelium (7); positive regulation of morphogenesis of an epithelium (35); regulation of blood vessel branching (7)
Aspect: biological process
Evidence codes: IEA electronic annotation

Genes annotated directly (2):
- FGF2 (fibroblast growth factor 2): involved in, IEA
- FGF1 (fibroblast growth factor 1): involved in, IEA

Further genes annotated to more specific terms (48):
SIX2 PIK3CD GDNF SIX1 AGT AGTR2 SIX4 SIRT6 LCN2 WNT5B FOXP1 TACSTD2 LHX1 ITGAX BTBD7 NOG MDK HOXB7 CXCL10 ADAMTS12 MIR21 GJA1 LBX2 LIF BMP4
LGR4 VEGFA CTNND1 SMO PDGFA STOX1 CTNNB1 SOX9 PAX8 MAGED1 MMRN2 SOX8 RNF207 TBX2 GATA3 SULF1 EGF PAX2 TNF GREM1 ABL1 TGFB1 HGF
